Organism: Mus musculus
Source: miEAA, miRTarBase mature

microRNAs (3):
mmu-miR-343 mmu-miR-5101 mmu-miR-669b-5p

microRNA set: Mettl9
